GOBP_POSITIVE_REGULATION_OF_BLOOD_VESSEL_BRANCHING
Mus musculus, MSigDB 2026.2.Mm, GO biological process

positive regulation of blood vessel branching

Exact source: GO:1905555

Members (6):
- Fgf2 (fibroblast growth factor 2)
- Abl1 (Abl proto-oncogene 1, non-receptor tyrosine kinase)
- Ctnnb1 (catenin beta 1)
- Mdk (midkine)
- Sirt6 (sirtuin 6)
- Vegfa (vascular endothelial growth factor A)
